chemical compound accumulation: increased (L-tyrosine)
Saccharomyces cerevisiae S288C, Saccharomyces Genome Database phenotype annotations

Parent terms: is a chemical compound accumulation: increased

Genes whose perturbation gives this phenotype (1):
- HTZ1 (histone H2AZ): null, classical genetics, 3.9-fold increase in the concentration of p-coumaric acid (p-CA) in a strain expressing a bacterial  PMID:33395268
